microRNA: mmu-miR-6971-5p
Species: Mus musculus
Database: DIANA-TarBase v9

Targets supported by HITS-CLIP (6):
- Cdk5rap3 (CDK5 regulatory subunit associated protein 3)
- Celf1 (CUGBP, Elav-like family member 1)
- Chd7 (chromodomain helicase DNA binding protein 7)
- Cldn4 (claudin 4)
- Eif3l (eukaryotic translation initiation factor 3, subunit L)
- Sema4d (sema domain, immunoglobulin domain (Ig), transmembrane domain (TM) and short cytoplasmic domain, (semaphorin) 4D)
